# osteogenesis imperfecta type 16

Organism: Caenorhabditis elegans
Source: Alliance of Genome Resources disease annotations
Evidence codes: IEA electronic annotation

An osteogenesis imperfecta that has material basis in contiguous gene deletion on chromosome 11p11.

Associated genes (1):
- crh-2 (CREB homolog crh-2): implicated via orthology, IEA based on CREB3L1 (Hsa)

Identifier: DOID:0110345
Synonyms: chromosome 11p11.2 deletion syndrome 91.3-KB; OI16; osteogenesis imperfecta type XVI
Parent terms: is a osteogenesis imperfecta
